Organism: Mus musculus
Source: Gene Ontology annotations
Aspect: biological process
Evidence codes: IMP mutant phenotype

Genes annotated directly (1):
- Cntnap2 (contactin associated protein-like 2): acts upstream of or within, IMP PMID:25918374

Further genes annotated to more specific terms (30):
Irx5, Wnt7a, Grid2, Ophn1, Casz1, Psen1, Prdm1, Nrxn1, Nfix, Cabp4, Gnat2, Ndp, Bbs10, Nav2, Prox1, Ulk1, Igsf3, Cfh, Ikzf1, Naglu, Irx6, Rho, Bhlhe22, Vsx2, Vsx1,
Ccdc134, Kndc1, Atp2b2, Cbln1, Zhx2

GO term: glutamatergic neuron differentiation
The process in which a relatively unspecialized cell acquires the specialized features of a glutamatergic neuron.
Identifier: GO:1905962
Parent terms: is a neuron differentiation
Child terms with annotated genes: cerebellar granule cell differentiation (13); Cajal-Retzius cell differentiation (1); retinal bipolar neuron differentiation (16)
